Respiratory electron transport ATP synthesis by chemiosmotic coupling and heat production by uncoupling proteins.
Homo sapiens, miEAA, miRPathDB Reactome mature

microRNAs (11):
- hsa-let-7a-5p
- hsa-let-7e-5p
- hsa-miR-100-5p
- hsa-miR-1180-3p
- hsa-miR-296-3p
- hsa-miR-3146
- hsa-miR-433-3p
- hsa-miR-615-3p
- hsa-miR-652-3p
- hsa-miR-744-5p
- hsa-miR-99a-5p
